Organism: Homo sapiens
Source: Alliance of Genome Resources disease annotations
Evidence codes: IAGP association of genotype and phenotype; IEA electronic annotation

Associated genes (1):
- CFAP43 (cilia and flagella associated protein 43): implicated via orthology, IEA based on Cfap43 (Mmu) | implicated, IAGP

Disease: spermatogenic failure 19
A spermatogenic failure that is characterized by autosomal recessive inheritance of sperm flagellar morphological abnormalities that has material basis in mutation in the CFAP43 gene on chromosome 10q25.
Identifier: DOID:0070170
Synonyms: SPGF19
Parent terms: is a autosomal recessive disease; is a spermatogenic failure
